Organism: Rattus norvegicus
Source: Gene Ontology annotations
Aspect: cellular component
Evidence codes: IEA electronic annotation; ISO sequence orthology

Genes annotated directly (1):
- Nop10 (NOP10 ribonucleoprotein): part of, IEA; ISO

Genes annotated directly: part of, ISO (4):
- Dkc1 (dyskerin pseudouridine synthase 1)
- Gar1 (GAR1 ribonucleoprotein)
- Nhp2 (NHP2 ribonucleoprotein)
- Terc

GO term: box H/ACA telomerase RNP complex
A box H/ACA ribonucleoprotein complex that contains the RNA component of vertebrate telomerase, the enzyme essential for the replication of chromosome termini in most eukaryotes. This ribonucleoprotein complex is a structural box H/ACA RNP, which does not have the catalytic pseudouridylation function shared by the majority of H/ACA RNPs present in the cell.
Identifier: GO:0090661
Parent terms: is a box H/ACA RNP complex; is a nuclear protein-containing complex; part of telomerase holoenzyme complex
